Organism: Homo sapiens
Source: DSigDB
Evidence: text mining of abstracts

Genes named with it (4):
- CFB (complement factor B): PMID 24754967, 24625648, 23395536, 22985203, 24616716, 24043215
- PALLD (palladin, cytoskeletal associated protein): PMID 21989900, 23692851, 21925700, 21177032, 22899460, 24370859
- TAS2R62P (taste 2 receptor member 62, pseudogene): PMID 21647604, 24754967, 24005848, 21803813, 21075624, 24214386
- SLC7A1 (solute carrier family 7 member 1): PMID 22789406, 22023168, 21984662, 23934145, 22012874

Compound: diuron
